microRNA set: Hematopoiesis
Species: Homo sapiens
Database: miEAA, TAM Function precursor

microRNAs (57):
- hsa-mir-223
- hsa-mir-125a
- hsa-mir-133a-2
- hsa-mir-22
- hsa-mir-34a
- hsa-mir-218-1
- hsa-mir-378b
- hsa-let-7g
- hsa-mir-29c
- hsa-mir-218-2
- hsa-mir-143
- hsa-mir-378e
- hsa-mir-196a-2
- hsa-mir-378f
- hsa-let-7a-1
- hsa-let-7a-2
- hsa-mir-20a
- hsa-mir-18a
- hsa-mir-486-1
- hsa-mir-144
- hsa-mir-378c
- hsa-let-7c
- hsa-mir-100
- hsa-mir-378g
- hsa-mir-1-2
- hsa-mir-126
- hsa-mir-19a
- hsa-mir-221
- hsa-mir-125b-2
- hsa-let-7b
- hsa-mir-150
- hsa-mir-146a
- hsa-mir-99a
- hsa-mir-20b
- hsa-mir-181a-2
- hsa-mir-486-2
- hsa-let-7e
- hsa-mir-363
- hsa-mir-222
- hsa-mir-142
- hsa-mir-133a-1
- hsa-mir-29a
- hsa-mir-125b-1
- hsa-mir-30c-1
- hsa-let-7d
- hsa-mir-181a-1
- hsa-mir-15a
- hsa-mir-145
- hsa-mir-155
- hsa-mir-196b
- hsa-mir-30c-2
- hsa-mir-92a-1
- hsa-mir-17
- hsa-mir-196a-1
- hsa-mir-92a-2
- hsa-let-7a-3
- hsa-mir-378a
